Organism: Mus musculus (genes given as human orthologs)
Source: Harmonizome dataset Allen Brain Atlas Adult Mouse Brain Tissue Gene Expression Profiles
Set type: tissue
Association: gene-tissue associations by differential expression of gene across tissues
Measurement: gene expression by in situ hybridization

High expression (531):
CFAP251, SRPX, GK5, YBX2, CDON, ANTXRL, UBE2E2, MTR, ADGRF1, GPR176, EPHB6, TMEM45A, OR4E2, KRT80, ATP6V0C, DOC2A, MTERF2, MYL4, TBC1D24, ABCB7, ZNF43, TMEM74, VPS4B, CYP17A1, IMP4,
TMEM238, NOPCHAP1, SERINC2, LACTB2, KCTD17, SGTB, JADE3, PRSS33, TMEM63C, PIP4K2C, MRPL38, TM4SF5, DKK3, POLR2H, FER, RILPL2, HIVEP1, NEB, ITGAD, ADNP, NUDT19, KCNIP3, CCDC87, CRISP1, COL12A1,
ZNF287, PIGH, CEL, CLK3, GCFC2, TMEM50A, SAA2-SAA4, SLC50A1, DMAC1, PRICKLE1, TEDC1, TBC1D25, RGS11, PGK1, PTGS1, SDK2, BMP3, BRME1, ADGRL1, TRUB2, ART3, UQCC4, CCDC185, ROS1, CORT,
PNPLA5, CDKL3, KRT16, KIAA1217, OSTN, GFRA2, DIP2B, POLR1C, CDH11, GALNT14, PER3, FRRS1L, PKP4, SPATA31F1, FCER1A, DTWD2, PPME1, FAM131B, NT5C, SULF2, VWDE, VPS35, FANCD2, UBE2K, VPS13A,
TSHR, KCNH6, CHSY3, NSD3, IL11RA, CENPI, DDX20, P3H2, ASAP2, RTN4RL2, OR10J5, DYRK2, NDST1, ST6GAL2, LDHA, SREBF2, SCFD1, GRK6, MAP10, ANXA7, ADAM18, NXT1, CRKL, ESF1, FCN1,
AFG2A, TREML2, PPP3CB, UMODL1, SIRT1, LIMCH1, CHN1, CDK1, ORC4, GRIK3, COPS7A, FBXO4, UXT, TNPO2, DACT1, SHLD1, ZNF296, ATP6V0D1, MYBPHL, SLC30A8, PGAM5, BRK1, ADAMTS7, GNG12, ASAP1,
COMMD4, ODAM, GAPDH, HTATIP2, FGF17, NFE2L1, LYPD8, PDPK1, HSPA4, ITSN2, LENG9, SPACA4, IGSF21, KLHL20, PTP4A1, KIF20A, KIAA0319, RAB1A, PFKL, HS3ST2, TRAK2, RUNX2, ME3, ATP5MK, CDK2AP2,
C1orf162, NT5C3A, CRYL1, CTC1, DSG3, PPP3R1, SPOCK1, CREG2, RAB26, BBS1, SMAP1, MAP1LC3A, JAG1, SNUPN, SFXN3, GINS1, SPRED3, NCBP2, ATP2A2, SLA, DPY19L1, GP9, RNF186, TACR2, TLE4,
ERBIN, VIPR1, TMTC2, MBIP, TMEFF1, ARHGAP25, DXO, TEX28, GPR82, DENND4B, SSTR4, ZDHHC16, ETF1, DTX4, MAPK11, LDLRAD4, SSBP3, RANBP9, CFAP90, ZSWIM4, ATF6, ELP5, PIANP, TFR2, LRFN2,
LDB2, POLL, ZCRB1, IRF4, VPS29, MARS2, RPS6KA3, HERC4, DDX28, TMEM151A, RAI1, INTS15, TSPAN5, HK1, HIP1R, BBLN, CAP2, MEFV, HNRNPLL, CWH43, OSTM1, SCAMP5, CLCN2, SNX13, B3GALT1,
PTK2, SV2B, UBE2L6, SFT2D1, KLF10, DMRT1, WDR48, SPN, PSMB10, PPID, GNB1, VPS51, TSC2, SPRED2, PNP, LYPD6, AIP, ARPC3, UBN1, ABCD2, SLC22A1, PCNX2, TCP1, SHBG, WASF1,
TBR1, OGFRL1, ZAR1, RAB33B, PTH, MED13L, IER5, MLF2, CDH10, KIF21B, PSMD2, MAP2K3, ABHD17A, KLHDC3, SLC2A9, SLC39A1, TUBGCP2, MMP17, PXMP4, EID1, CCL5, TTC9B, FAM234B, PPP1R37, STK40,
NCF4, LRATD2, RAD18, GZF1, INPPL1, CSMD1, RNPEP, FAM163B, CRBN, TRIM23, MXD1, HPRT1, VHL, PLAUR, DUSP7, SLC35F4, RIBC2, CSNK1A1, CD22, GALNT9, NANOG, CDIPT, CLN6, SUB1, ETV5,
ZNF711, RNF133, THAP7, SPMIP5, USPL1, LIN54, OC90, VPS45, CLDN19, PBK, RXFP2, PRSS35, ACTL7A, HECW2, CHMP7, CCDC124, SDHB, STMN1, KCTD20, NPTX1, OXR1, OTUB2, JADE2, RUBCN, MMP1,
ABCB6, MYO3A, RNF114, MSL3, KIFAP3, ARK2C, LTK, DEDD, C11orf52, ATL1, SYN1, RPTOR, STX6, OPA3, MPHOSPH10, ANG, TEX38, PHRF1, FXYD7, WDCP, CHIC2, MMP7, KAT7, C8orf34, SNW1,
ATP23, METTL9, RABGAP1L, GPAT2, CETN1, RTN3, SNAP25, NMRK2, GADL1, ZNF365, CGGBP1, ACP1, THNSL2, ATP13A1, IZUMO1R, FMN2, RELL1, ATP6AP2, TPR, STRN4, NOL4, RPL27, C10orf90, B3GALT2, DIRAS2,
HCFC2, NPTX2, EDC4, IL17RA, IFT54, ALDH1B1, DYNLL1, GPD1, C6orf163, SRPK1, CCDC125, PTPN20, CDK13, SLC25A16, IPO11, RNASEL, SNRPN, NPM2, KBTBD4, CCAR2, ROCK2, XKR9, NANOS3, MRPL48, SUN3,
PIERCE1, L3MBTL4, TP53INP2, CTBS, RAP1B, PPP2R2C, MAP3K10, GLI3, KCNH7, AHR, NETO1, GRB2, PPP1R3G, UNC5A, CIPC, NPLOC4, GRM3, ARNT2, BSN, TIMM21, NDUFC2, GRM8, NUP210L, MPHOSPH9, SLC30A10,
KREMEN1, OTUD4, SCAI, WNT10A, PGPEP1L, TYROBP, AMHR2, ERCC1, OXLD1, SCN2A, RAI14, NAT2, PDGFC, RPS19BP1, WIPF2, ZC3H12D, TPD52, SPRY2, KLHDC1, POLR1F, DNAJC14, NPC1L1, CNRIP1, ADRA1A, OGG1,
DNM1, MYO5A, PTP4A3, FFAR3, OCEL1, JCAD, C4orf46, ARPP19, TUT4, FRMPD4, SYNGR1, PIP4K2A, MFSD8, FLRT1, SYT12, KCNMB4, LSS, BLTP3B, CA13, PPT1, KIAA1549L, MSRB2, WDR19, CYB5A, TOX,
IGSF9B, CABIN1, H2BW2, BTBD10, PEX26, CYB5R4, RBBP9, ACYP1, ZDHHC24, SMTNL1, RAP1GAP2, LPCAT4, ANKRD27, ADRB1, CSGALNACT1, SH3BGRL3, NDUFAF4, MALL, IPO5, MTMR12, ICE2, CCDC28A, MAN1C1, ACTR6, WDR47,
PDAP1, PFKP, AKT3, BUB1B, ZNF407, SNCA

Low expression (538):
PP2D1, UNC13D, FBLN5, RETN, CDH17, GIMAP6, CARD9, PRELP, PRRG4, GPR141, LIM2, CST3, NUP155, CNDP1, NUBPL, KRT25, LCA5L, POU4F3, TMCO4, TMEM207, CLDN10, BCL2A1, NLRP5, SSC4D, TPP1,
GNRH1, ZBBX, ADCY4, LCP1, LDOC1, CHPT1, EPB41L5, AOX1, AEBP1, TRIM47, PARD3, ZCWPW1, PRDX6, CFAP65, CARNS1, CCDC78, ID4, SHMT2, RLIG1, C5, PRR5, BIRC7, FAM178B, SLC39A12, C5AR1,
OR4C45, NIF3L1, IL10RB, SPON2, FILIP1L, ATP1B2, TIMM50, FMOD, TMPRSS6, SNX27, DDX59, APOE, RBM47, ARHGEF26, ANKUB1, CNPY1, ZNF598, PIF1, ARL9, SDC4, FBRS, GHSR, ISLR, NEMP1, C3,
LOC100652824, RAD9B, DPF3, GBP2, DPY19L4, GDF9, CYP4F12, KMT5C, EML6, TTC28, G6PC2, CALB2, PHKB, RCL1, SASH1, DBI, TNFSF8, TFB1M, SCAPER, PLPP5, ACCS, CYSRT1, DMRT3, CYSLTR1, DCDC2,
GJA5, NME8, LOC100507656, CELA1, CYSLTR2, BCL2L10, SEC31B, ASF1B, CDKL4, TAF4B, SLC41A3, AGPAT2, GCNT3, OGFOD3, ZNF358, G3BP1, C1QTNF3, CFAP206, PLA2G7, OR6K2, COL11A1, MAGEB1, COA4, SLC34A2, LAMA1,
FGD5, BTN1A1, CBR1, SHH, RYK, BTG1, HOXD10, CHAD, LYG1, CACHD1, ISOC1, TXNRD2, ZBTB14, ANKRD65, CMTM3, PALM2AKAP2, SLC10A6, OR51A7, GJA1, LMBR1L, MORN2, MED31, PLTP, PEG10, CLU,
STON1, ITIH2, SLC26A6, ARMH1, NEK4, SRPRA, CUX2, ALDH9A1, GPR108, ARFIP1, STMN4, EPHX1, CAND2, CATSPERB, RENBP, NXN, GRAP2, RUFY4, MAGEB18, ZC3H12C, AIF1L, SEPHS1, LRRC8E, FASTKD4, LAP3,
ARMH4, WNT1, AQP4, EMP3, CYP2S1, GNAT3, ACADSB, SPARC, RHOF, LOC101929327, GPR37L1, STEAP3, GJD3, LSMEM1, DQX1, CDH22, KCNK13, SEZ6L2, KNL1, DNAH7, SRGAP1, NFKBIE, FSHB, ARHGAP17, GJA8,
MMEL1, ASTL, RND3, GFI1B, GCKR, S100A9, RSPO3, GGT6, METTL22, BIN1, CIAO1, PLAAT3, TRAF3IP3, NEK3, FN1, PIEZO2, GLUL, ARHGAP24, MATN3, ADAMTSL4, LPIN3, POU2AF2, QPRT, ANGPT1, HTR3B,
TMEM234, SLC35G1, SEPTIN6, CLRN3, TNS2, DBP, MAP2, MPP4, TTLL3, ITIH5, TMEM255B, ME2, C2orf76, PROC, KCNJ16, TMEM219, SLC29A1, CCKAR, IVD, KPTN, SPO11, MAP3K11, SLC22A16, PTGDS, PSMD4,
JADE1, ZNF521, OR6S1, CNIH1, ALDOC, SH3BP1, FIGN, NHERF2, NUTF2, PDSS2, ENPP1, AXL, TSPAN9, ECHS1, HSPB1, ZSWIM3, HTR7, COL9A1, ORC3, ZNHIT6, SMARCA2, CAV1, CCDC187, SELENOP, PAX6,
MRPL35, SLC9A3, TREML1, WFDC8, KARS1, MID1, TMEM95, DMC1, PRR5L, YWHAZ, ARHGAP30, ASPH, ADGRE1, CD274, CHST6, CANT1, WDR46, TMCC2, RBP1, CAPN9, SARNP, GFAP, SLC4A4, LHX9, FHIT,
MARCHF3, ART4, SLCO4A1, CPB1, ANKRD2, MCRIP2, PCSK6, P2RY13, CCNO, FBLN1, TKFC, PARVA, CRTAP, MEX3A, PLLP, ATP1A4, HES7, VWF, ADHFE1, TNFRSF11B, UGT2B28, NMU, RCAN3, MEPE, CIDEB,
RAB27A, C19orf47, SLC18A1, YARS1, PARD6G, CNTD1, CKAP2L, GALNT1, FCER1G, SHROOM1, PYCR3, SLAIN1, DOCK8, SCGB3A2, IL7R, SDCBP2, CLIC6, IGSF23, NMUR2, OR14J1, HLCS, HDAC1, DLX3, TARS1, RCBTB2,
MED12L, MNS1, CAMK2D, LCK, BMP6, KRT26, CCL19, CFAP58, TMEM205, ABCB4, ZSWIM8, RHOG, RNF135, PSAP, NUP43, PDPN, SAMD11, NSG1, MRPL39, TARM1, RNASEH2B, SERPIND1, ANO9, MLXIPL, SFPQ,
TNK1, DLL1, TRIP4, NOTCH3, IKZF1, SLC22A8, ACKR5, A1CF, IGFBP2, GNAS, ZNF750, TMEM108, LIMS1, IGF2BP3, ZNF362, ZFHX4, PATZ1, ALOX5AP, SCARA5, FIGNL1, RXRB, GOLT1A, SLC25A41, LYZ, PRR32,
SLC6A14, CCDC137, MPPED2, CLDN5, GPR171, SLC6A11, ZIC2, PLA2G4D, PNMA8B, FANK1, CFI, C1orf53, TEFM, PCTP, CLEC6A, FGFBP3, CFAP43, INPP5F, PARVG, GPC3, COL9A3, EXOSC3, KIFC1, NOD2, HAUS8,
VCAM1, REC8, BAMBI, PELI2, MICU2, FGF1, P3H4, SLC19A1, PAPOLA, HES6, CD81, CCNA1, CNTFR, CPA1, TRIM24, AKTIP, BUB1, FBF1, ATL3, CARD19, SERINC5, OCLN, BRD8, DRAM2, SOCS6,
HEMGN, ALDH1A2, PDE6D, CGNL1, DTX3L, ITGB5, ATP1A2, BBC3, ZNF667, LEMD2, NACA, COMMD5, QKI, NFE2L2, CLK2, BST1, STAT3, STK3, EGFL8, CYP39A1, MORN3, PPCS, NME4, FRMD4A, TSR3,
STK32A, SFXN4, STAT1, BCL2L12, KDF1, CD4, UBE2F, RPA2, KLHDC8A, CD86, LMO2, TMED4, LYZL1, MTHFD2L, CUL7, SARDH, FBXO5, GEN1, OR4D5, IDH3G, RASSF8, SPINK8, RNASE4, GLYCTK, FOXD3,
ANK1, TBC1D4, CFAP157, FKBP14, KMO, ZBTB20, NR1I3, PFKFB1, AAMDC, CENPQ, CPSF3, CLN3, PROKR2, KANSL3, HAS2, LRRC1, LRRC32, FAM193A, ZCCHC8, ANKRD35, FOXP3, GBP4, LIME1, SYNC, MS4A3,
BLMH, DGKK, VWA1, GPR174, RGCC, SPRY1, NR2E3, HERPUD1, DHX34, EBF3, LCP2, PTTG1IP, DRC9

Gene set: Anterior cingulate area, dorsal part, layer 6a
